Organism: Homo sapiens
Source: Enrichr library Cancer Cell Line Encyclopedia
Set type: genes highly expressed in a cancer cell line relative to other lines
Resource: https://portals.broadinstitute.org/ccle/home

Genes (166):
ADAMDEC1 ADGRB1 ADGRE2 ADGRG3 AIF1 ANKRD35 APOBR ARK2C ARMH1 ATP8B4 AZU1 B3GNT8 BPI C1orf162 C3orf80 CACNA2D3 CACNA2D4 CACNB4 CARD9 CCDC22 CD1D CD300A CD300LF CD33 CDO1
CEBPA CEBPE CFD CFP CHI3L1 CLC CLEC5A CSF1R CSF3R CTSG CX3CR1 CXCR2 CYSLTR1 DCANP1 DEFA4 DLX4 DNMT3L DOK2 DPP10 DYNLT5 ELANE EMILIN2 ESX1 EZHIP FAM163A
FAM184B FAM53A FCER1G FCN1 FLT3 FRAT1 FUT4 GABRA4 GALR2 GAPT GBGT1 GFI1 GPR84 GRID1 HBQ1 HCK HESX1 HK3 HS3ST4 IL17RA IL6R ILDR2 INKA1 IPCEF1 ITGAL
ITGAM ITGB2 KCNAB2 KCNN2 LGALS12 LILRA1 LILRA2 LILRB4 LINC00921 LOC100289341 LOC100505483 LOC100506757 LOC100506914 LOC100507525 LOC286367 LOC389023 LPAR4 LPL LRCH4 LRP3 LST1 LY86 LYST MAN2B1 MCEMP1
MIR646HG MNDA MPO MS4A3 MS4A6A MYO1F NAALAD2 NFAM1 NKG7 NKX2-3 NLRC4 NLRP3 NME8 NPW NUDT10 NXF3 OLIG1 OPRL1 PAK6-AS1 PARL PARVG PLB1 PLD4 POPDC1-AS1 PRAM1
PRG2 PROK2 PRTN3 PSTPIP1 RASGRP2 RASSF4 RGL4 RHEX RNASE2 RNASE2CP RNASE3 RNF175 S100A8 SERPINB10 SERPINI2 SIGLEC5 SIRPB2 SLA SLC2A5 SLC7A10 SLITRK4 SNAI3 SNX32 SPI1 TCAM1P
THSD7B TIPE2 TLR2 TREM2 TRPC2 TSPAN32 UNC5C UTF1 UTS2 VSIG4 WAS WNT6 WT1-AS ZBTB16 ZGLP1 ZNF438

Gene set: SKM1 HAEMATOPOIETIC AND LYMPHOID TISSUE
